autosomal recessive nonsyndromic deafness 107
Rattus norvegicus, Alliance of Genome Resources disease annotations

An autosomal recessive nonsyndromic deafness that has material basis in compound heterozygous mutation in the WBP2 gene on chromosome 17q25.

Identifier: DOID:0080262
Synonyms: autosomal recessive deafness 107; DFNB107; HEARING LOSS, AUTOSOMAL RECESSIVE 107; WBP2-RELATED CONDITION
Parent terms: is a autosomal recessive nonsyndromic deafness
Evidence codes: IEA electronic annotation

Associated genes (1):
- Wbp2 (WW domain binding protein 2): implicated via orthology, IEA based on WBP2 (Hsa)
